Streptomyces viridifaciens: curated Gene Ontology annotations
Source: UniProt-GOA
Evidence codes: EXP inferred from experiment

FMN reductase (NADPH) activity (molecular function, GO:0052873)
- vlmR (NADPH-flavin oxidoreductase): enables, EXP PMID:9287340
